# A253

Organism: Homo sapiens
Source: Harmonizome dataset CCLE Cell Line Gene Mutation Profiles
Set type: cell line
Association: gene-cell line associations by mutation of gene in cell line
Measurement: gene mutation by hybrid capture sequencing

Genes (102):
- CACNB2 (calcium voltage-gated channel auxiliary subunit beta 2)
- PRKG2 (protein kinase cGMP-dependent 2)
- NEK3 (NIMA related kinase 3)
- GUCY2C (guanylate cyclase 2C)
- ILK (integrin linked kinase)
- EXT1 (exostosin glycosyltransferase 1)
- EPHB3 (EPH receptor B3)
- STK25 (serine/threonine kinase 25)
- ALPK2 (alpha kinase 2)
- AKAP12 (A-kinase anchoring protein 12)
- GHR (growth hormone receptor)
- MAP3K1 (mitogen-activated protein kinase kinase kinase 1)
- CSF3R (colony stimulating factor 3 receptor)
- MAPKBP1 (mitogen-activated protein kinase binding protein 1)
- RECQL4 (RecQ like helicase 4)
- TRIM28 (tripartite motif containing 28)
- BIRC5 (baculoviral IAP repeat containing 5)
- NFATC1 (nuclear factor of activated T cells 1)
- BRD2 (bromodomain containing 2)
- WDHD1 (WD repeat and HMG-box DNA binding protein 1)
- CARD10 (caspase recruitment domain family member 10)
- CDC73 (cell division cycle 73)
- TEC (tec protein tyrosine kinase)
- BCAR1 (BCAR1 scaffold protein, Cas family member)
- PAX3 (paired box 3)
- ADAM17 (ADAM metallopeptidase domain 17)
- GLYATL2 (glycine-N-acyltransferase like 2)
- SEPTIN5 (septin 5)
- TNRC6B (trinucleotide repeat containing adaptor 6B)
- MAML3 (mastermind like transcriptional coactivator 3)
- PGR (progesterone receptor)
- AKAP9 (A-kinase anchoring protein 9)
- TLK2 (tousled like kinase 2)
- NPM1 (nucleophosmin 1)
- TSC2 (TSC complex subunit 2)
- YES1 (YES proto-oncogene 1, Src family tyrosine kinase)
- FLI1 (Fli-1 proto-oncogene, ETS transcription factor)
- TTN (titin)
- SERPINA12 (serpin family A member 12)
- MYLK (myosin light chain kinase)
- MAML2 (mastermind like transcriptional coactivator 2)
- CEP43 (centrosomal protein 43)
- NACA (nascent polypeptide associated complex subunit alpha)
- STK31 (serine/threonine kinase 31)
- EIF2B5 (eukaryotic translation initiation factor 2B subunit epsilon)
- DNAH8 (dynein axonemal heavy chain 8)
- EPS15 (epidermal growth factor receptor pathway substrate 15)
- MYO18B (myosin XVIIIB)
- TG (thyroglobulin)
- ALPK1 (alpha kinase 1)
- LCP1 (lymphocyte cytosolic protein 1)
- ASTN1 (astrotactin 1)
- RFC4 (replication factor C subunit 4)
- DYRK1A (dual specificity tyrosine phosphorylation regulated kinase 1A)
- TSSK3 (testis specific serine kinase 3)
- SIX4 (SIX homeobox 4)
- ADAM28 (ADAM metallopeptidase domain 28)
- ACACA (acetyl-CoA carboxylase alpha)
- ETV1 (ETS variant transcription factor 1)
- DST (dystonin)
- ADAM12 (ADAM metallopeptidase domain 12)
- CREB3L2 (cAMP responsive element binding protein 3 like 2)
- KLK7 (kallikrein related peptidase 7)
- NCAM1 (neural cell adhesion molecule 1)
- ADAM18 (ADAM metallopeptidase domain 18)
- TGFBR2 (transforming growth factor beta receptor 2)
- NR1H2 (nuclear receptor subfamily 1 group H member 2)
- MAMDC4 (MAM domain containing 4)
- NCOA3 (nuclear receptor coactivator 3)
- TMEM123 (transmembrane protein 123)
- PIK3C2G (phosphatidylinositol-4-phosphate 3-kinase catalytic subunit type 2 gamma)
- EPHA3 (EPH receptor A3)
- KMT2C (lysine methyltransferase 2C)
- NFIA (nuclear factor I A)
- MAP3K12 (mitogen-activated protein kinase kinase kinase 12)
- LRP1B (LDL receptor related protein 1B)
- PDE4DIP (phosphodiesterase 4D interacting protein)
- CDC42BPB (CDC42 binding protein kinase beta)
- SPAG8 (sperm associated antigen 8)
- TACC3 (transforming acidic coiled-coil containing protein 3)
- FANCD2 (FA complementation group D2)
- GRIA3 (glutamate ionotropic receptor AMPA type subunit 3)
- MAP3K14 (mitogen-activated protein kinase kinase kinase 14)
- CDH3 (cadherin 3)
- TP53 (tumor protein p53)
- ITPR2 (inositol 1,4,5-trisphosphate receptor type 2)
- ITGB1 (integrin subunit beta 1)
- BMP2K (BMP2 inducible kinase)
- VEGFC (vascular endothelial growth factor C)
- LRRK2 (leucine rich repeat kinase 2)
- CNTN5 (contactin 5)
- GAS7 (growth arrest specific 7)
- STAT5A (signal transducer and activator of transcription 5A)
- NPR1 (natriuretic peptide receptor 1)
- CD40LG (CD40 ligand)
- EPHA5 (EPH receptor A5)
- PTEN (phosphatase and tensin homolog)
- NUP214 (nucleoporin 214)
- ABL1 (ABL proto-oncogene 1, non-receptor tyrosine kinase)
- EPHA6 (EPH receptor A6)
- PRKDC (protein kinase, DNA-activated, catalytic subunit)
- MSH3 (mutS homolog 3)
